male infertility due to globozoospermia
Danio rerio, Alliance of Genome Resources disease annotations

A spermatogenic failure characterized by male infertility caused by the majority of spermatozoa having round heads and acrosome defects.

Identifier: DOID:0112312
Synonyms: globozoospermia; globozoospermias; globozoospermia syndrome; male infertility due to round-headed spermatozoa
Parent terms: is a spermatogenic failure; is a Teratozoospermia
Child terms with annotated genes: spermatogenic failure 67 (1); spermatogenic failure 9 (1)
Evidence codes: IEA electronic annotation

Associated genes (1):
- hsp90b1 (heat shock protein 90 beta family member 1): implicated via orthology, IEA based on Hsp90b1 (Mmu)

Further genes annotated to more specific terms (2):
- ccdc62 (coiled-coil domain containing 62)
- dpy19l1l (dpy-19-like 1, like (H. sapiens))
